# thin cerebellar molecular layer

Organism: Mus musculus
Source: Mouse Genome Informatics, Mammalian Phenotype annotations of single-gene genotypes

reduced width of the outermost layer of the cerebral cortex that contains the parallel fibers of the granule cells, interneurons such as stellate and basket cells, and the dendrites of the underlying Purkinje cells

Genes whose perturbation gives this phenotype (31):
- Aff1 (AF4/FMR2 family, member 1): Aff1<Rob>/Aff1<+> PMID:12629167
- Foxp2 (forkhead box P2): Foxp2<tm1Bux>/Foxp2<tm1Bux> PMID:15983371
- Prnp (prion protein): Prnp<tm2.1Cwe>/Prnp<tm2.1Cwe> PMID:11179214
- Skor2 (SKI family transcriptional corepressor 2): Skor2<Tn(sb-Tyr)1799B.CA7Ove>/Skor2<Tn(sb-Tyr)1799B.CA7Ove> PMID:21937600
- Thrb (thyroid hormone receptor beta): Thrb<tm2Few>/Thrb<tm2Few> PMID:11274423; Thrb<tm2Few>/Thrb<+> PMID:11274423
- Bmi1 (Bmi1 proto-oncogene, polycomb ring finger): Bmi1<tm1Brn>/Bmi1<tm1Brn> PMID:7926765
- Atp2b2 (ATPase, Ca++ transporting, plasma membrane 2): Atp2b2<tm1Ges>/Atp2b2<tm1Ges> PMID:9668038
- Wwox (WW domain-containing oxidoreductase): Wwox<em1Mald>/Wwox<em1Mald> PMID:36828035
- Cacna1g (calcium channel, voltage-dependent, T type, alpha 1G subunit): Cacna1g<em1Ftan>/Cacna1g<em1Ftan> PMID:31229688
- Tubb4a (tubulin, beta 4A class IVA): Tubb4a<Jit>/Tubb4a<Jit> PMID:35171680
- Cend1 (cell cycle exit and neuronal differentiation 1): Cend1<tm1.1Rmat>/Cend1<tm1.1Rmat> PMID:20153830
- Mast1 (microtubule associated serine/threonine kinase 1): Mast1<em1Dak>/Mast1<+> PMID:30449657
- Grid2 (glutamate receptor, ionotropic, delta 2): Grid2<tm1Mim>/Grid2<tm1Mim> PMID:11739579
- Cacna1a (calcium channel, voltage-dependent, P/Q type, alpha 1A subunit): Cacna1a<Wb>/Cacna1a<+> PMID:17376154; Cacna1a<Wb>/Cacna1a<Wb> PMID:17376154; Cacna1a<tm3Hzo>/Cacna1a<tm3Hzo> PMID:26730403
- Ip6k3 (inositol hexaphosphate kinase 3): Ip6k3<tm1.1Snyd>/Ip6k3<tm1.1Snyd> PMID:26245967
- Afg3l2 (AFG3-like AAA ATPase 2): Afg3l2<Emv66>/Afg3l2<+> PMID:19625515
- Atm (ataxia telangiectasia mutated): Atm<tm1Fwa>/Atm<tm1Fwa> PMID:10716718
- Grin2c (glutamate receptor, ionotropic, NMDA2C (epsilon 3)): Grin2c<tm1(Grin2b)Ulme>/Grin2c<tm1(Grin2b)Ulme> PMID:15519237
- Rogdi (rogdi homolog): Rogdi<tm1.2Ics>/Rogdi<tm1.2Ics> PMID:38172607
- stu (stumbler): stu/stu PMID:7225892
- Map1a (microtubule-associated protein 1 A): Map1a<m1J>/Map1a<m1J> PMID:25788676
- Mapk8ip2 (mitogen-activated protein kinase 8 interacting protein 2): Mapk8ip2<tm1.1Gol>/Mapk8ip2<tm1.1Gol> PMID:21048139
- Pianp (PILR alpha associated neural protein): Pianp<tm1d(KOMP)Wtsi>/Pianp<tm1d(KOMP)Wtsi> PMID:31511635
- Rora (RAR-related orphan receptor alpha): Rora<sg>/Rora<sg> PMID:13912552; Rora<tmgc26>/Rora<tmgc26> PMID:20722722; Rora<sg>/Rora<sg> PMID:641237
- Neurod4 (neurogenic differentiation 4): Neurod4<tm1Kag>/Neurod4<tm1Kag> PMID:11032813
- Sptbn2 (spectrin beta, non-erythrocytic 2): Sptbn2<Gt(XK442)Byg>/Sptbn2<Gt(XK442)Byg> PMID:20231455
- Slc25a46 (solute carrier family 25, member 46): Slc25a46<atc>/Slc25a46<atc> PMID:28376086
- Ank3 (ankyrin 3, epithelial): Ank3<tm1Bnt>/Ank3<tm1Bnt> PMID:9832557
- Phyhipl (phytanoyl-CoA hydroxylase interacting protein-like): Phyhipl<em1Tsdk>/Phyhipl<em1Tsdk> PMID:33712038
- BY367451 (cDNA sequence, BY367451): BY367451<tm1.1Mdk>/BY367451<tm1.1Mdk> PMID:17005861; BY367451<tm1.1Mdk>/BY367451<+> PMID:17005861
- Klhl1 (kelch-like 1): Klhl1/Atxn8os<tm1.1Mdk>/Klhl1/Atxn8os<tm1.1Mdk> PMID:17005861; Klhl1/Atxn8os<tm1.1Mdk>/Klhl1/Klhl1as<+> PMID:17005861

Identifier: MP:0000890
Synonyms: decreased cerebellar molecular layer width
Parent terms: is a abnormal cerebellar molecular layer
